Organism: Homo sapiens
Source: miEAA, NPInter mature

microRNAs (34):
hsa-miR-10a-3p, hsa-miR-130a-3p, hsa-miR-130b-3p, hsa-miR-18a-3p, hsa-miR-18b-5p, hsa-miR-19b-1-5p, hsa-miR-202-3p, hsa-miR-218-1-3p, hsa-miR-300, hsa-miR-301a-3p, hsa-miR-301b-3p, hsa-miR-302a-3p, hsa-miR-302b-3p, hsa-miR-302d-3p, hsa-miR-302e, hsa-miR-3666, hsa-miR-372-3p, hsa-miR-373-3p, hsa-miR-381-3p, hsa-miR-384, hsa-miR-409-5p, hsa-miR-4295, hsa-miR-452-3p, hsa-miR-454-3p, hsa-miR-4676-3p,
hsa-miR-4735-5p, hsa-miR-520a-5p, hsa-miR-520b-3p, hsa-miR-520c-3p, hsa-miR-520d-5p, hsa-miR-520e-3p, hsa-miR-520f-3p, hsa-miR-6088, hsa-miR-892c-3p

microRNA set: NONHSAG011584
